# regulation of synaptic vesicle endocytosis (GO:1900242)

Organism: Rattus norvegicus
Source: miEAA, GO Annotations indirect mature

microRNAs (7):
- rno-miR-327
- rno-miR-181d-3p
- rno-let-7a-5p
- rno-miR-1-3p
- rno-miR-140-3p
- rno-miR-7a-5p
- rno-miR-499-5p
